Organism: Mus musculus
Source: MSigDB 2026.2.Mm, Mammalian Phenotype Ontology

Members (54):
- Slc5a2 (solute carrier family 5 (sodium/glucose cotransporter), member 2)
- Sh3bp2 (SH3-domain binding protein 2)
- Fos (Fos proto-oncogene, AP-1 transcription factor subunit)
- Npffr2 (neuropeptide FF receptor 2)
- Ptpre (protein tyrosine phosphatase receptor type E)
- Thra (thyroid hormone receptor alpha)
- Gulp1 (GULP, engulfment adaptor PTB domain containing 1)
- Tm4sf19 (transmembrane 4 L six family member 19)
- Ctsk (cathepsin K)
- Tmem64 (transmembrane protein 64)
- Csf1 (colony stimulating factor 1 (macrophage))
- Snx10 (sorting nexin 10)
- Cxxc5 (CXXC finger 5)
- Tars3 (threonyl-tRNA synthetase 3)
- Ibsp (integrin binding sialoprotein)
- Sfrp4 (secreted frizzled-related protein 4)
- Siglec15 (sialic acid binding Ig-like lectin 15)
- Ncor2 (nuclear receptor co-repressor 2)
- Lgals3 (lectin, galactose binding, soluble 3)
- Farp2 (FERM, RhoGEF and pleckstrin domain protein 2)
- Phospho1 (phosphatase, orphan 1)
- Zfp467 (zinc finger protein 467)
- Pdia3 (protein disulfide isomerase associated 3)
- Ptpn2 (protein tyrosine phosphatase, non-receptor type 2)
- Lrp4 (low density lipoprotein receptor-related protein 4)
- Galnt3 (polypeptide N-acetylgalactosaminyltransferase 3)
- Agtr2 (angiotensin II receptor, type 2)
- Inpp4b (inositol polyphosphate-4-phosphatase, type II)
- Sbno2 (strawberry notch 2)
- Cebpb (CCAAT/enhancer binding protein beta)
- Dmp1 (dentin matrix protein 1)
- F2r (coagulation factor II thrombin receptor)
- Mir188 (microRNA 188)
- Socs2 (suppressor of cytokine signaling 2)
- Tyrobp (TYRO protein tyrosine kinase binding protein)
- Sost (sclerostin)
- Plekhm1 (pleckstrin homology and RUN domain containing M1)
- Nbr1 (NBR1, autophagy cargo receptor)
- Lrrk1 (leucine-rich repeat kinase 1)
- Cd68 (CD68 antigen)
- Cav1 (caveolin 1, caveolae protein)
- Tnfsf11 (tumor necrosis factor (ligand) superfamily, member 11)
- Apoe (apolipoprotein E)
- Mir185 (microRNA 185)
- Jdp2 (Jun dimerization protein 2)
- Gata1 (GATA binding protein 1)
- Sqstm1 (sequestosome 1)
- Rin3 (Ras and Rab interactor 3)
- Clcn7 (chloride channel, voltage-sensitive 7)
- Idua (iduronidase, alpha-L)
- Tnfrsf11a (tumor necrosis factor receptor superfamily, member 11a, NFKB activator)
- Hivep3 (human immunodeficiency virus type I enhancer binding protein 3)
- Slc5a1 (solute carrier family 5 (sodium/glucose cotransporter), member 1)
- Alpl (alkaline phosphatase, liver/bone/kidney)

Gene set: MP_INCREASED_BONE_TRABECULA_NUMBER
increased number of intersecting plates and spicules in cancellous bone which form a meshwork of intercommunicating spaces filled with blood vessels and marrow; in mature bone, the trabeculae are aligned in parallel with the lines of major compressive or tensile force
Exact source: MP:0010868
